# RNA modification (GO:0009451)

Organism: Homo sapiens
Source: miEAA, GO Annotations indirect mature

microRNAs (9):
- hsa-miR-124-3p
- hsa-miR-192-5p
- hsa-miR-215-5p
- hsa-miR-376a-2-5p
- hsa-miR-377-3p
- hsa-miR-507
- hsa-miR-521
- hsa-miR-557
- hsa-miR-8485
